Organism: Danio rerio
Source: Alliance of Genome Resources disease annotations
Evidence codes: IEA electronic annotation

Associated genes (1):
- dlg4b (discs large MAGUK scaffold protein 4b): implicated via orthology, IEA based on DLG4 (Hsa)

Disease: autosomal dominant intellectual developmental disorder 62
An autosomal dominant intellectual developmental disorder that has material basis in caused by heterozygous mutation in the DLG4 gene on chromosome 17p13.
Identifier: DOID:0061035
Synonyms: autosomal dominant mental retardation 62; DLG4-RELATED SYNAPTOPATHY; intellectual developmental disorder 62; MRD62
Parent terms: is a autosomal dominant intellectual developmental disorder
